Poor fine motor coordination
Homo sapiens, Human Phenotype Ontology gene annotations

An abnormality of the ability (skills) to perform a precise movement of small muscles with the intent to perform a specific act. Fine motor skills are required to mediate movements of the wrists, hands, fingers, feet, and toes.

Identifier: HP:0007010
Synonyms: Fine motor disability; Fine motor impairment; Fine motor skill dysfunction; Impaired fine motor skills
Parent terms: is a Incoordination

Genes with this phenotype in their diseases (73):
- ACTA1 (actin alpha 1, skeletal muscle): Childhood-onset nemaline myopathy (ORPHA:171439)
- ADGRV1 (adhesion G protein-coupled receptor V1): Genetic epilepsy with febrile seizure plus (ORPHA:36387, occasional)
- ALMS1 (ALMS1 centrosome and basal body associated protein): Alström syndrome (ORPHA:64, occasional)
- ATP9A (ATPase phospholipid transporting 9A): neurodevelopmental disorder with poor growth and behavioral abnormalities (OMIM:620242, 6/6)
- CPA6 (carboxypeptidase A6): Genetic epilepsy with febrile seizure plus (ORPHA:36387, occasional)
- CUX1 (cut like homeobox 1): global developmental delay with or without impaired intellectual development (OMIM:618330, 2/9)
- CXCR4 (C-X-C motif chemokine receptor 4): WHIM syndrome (ORPHA:51636, occasional)
- DARS2 (aspartyl-tRNA synthetase 2, mitochondrial): Leukoencephalopathy with brain stem and spinal cord involvement-high lactate syndrome (ORPHA:137898, occasional)
- DCC (DCC netrin 1 receptor): Familial congenital mirror movements (ORPHA:238722, frequent)
- DLK1 (delta like non-canonical Notch ligand 1): Temple syndrome due to paternal 14q32.2 hypomethylation (ORPHA:254531, occasional); Temple syndrome due to maternal uniparental disomy of chromosome 14 (ORPHA:96184, occasional); Temple syndrome due to paternal 14q32.2 microdeletion (ORPHA:254525, occasional)
- DMPK (DM1 protein kinase): Congenital-onset Steinert myotonic dystrophy (ORPHA:589821, frequent)
- DNAL4 (dynein axonemal light chain 4): Familial congenital mirror movements (ORPHA:238722, frequent)
- EBF3 (EBF transcription factor 3): Distal deletion 10q syndrome (ORPHA:96148, occasional)
- EZH2 (enhancer of zeste 2 polycomb repressive complex 2 subunit): Weaver syndrome (OMIM:277590, 3/3)
- FBXO22 (F-box protein 22): Tayoun-Maawali syndrome (OMIM:621184, 5/14)
- FGF13 (fibroblast growth factor 13): Genetic epilepsy with febrile seizure plus (ORPHA:36387, occasional)
- FMR1 (fragile X messenger ribonucleoprotein 1): fragile X-associated tremor/ataxia syndrome (OMIM:300623)
- FOCAD (focadhesin): liver disease, severe congenital (OMIM:619991, 1/14)
- FOXP2 (forkhead box P2): Isolated childhood apraxia of speech (ORPHA:209908, frequent)
- FXN (frataxin): Friedreich ataxia (ORPHA:95, frequent)
- GABRA1 (gamma-aminobutyric acid type A receptor subunit alpha1): Dravet syndrome (ORPHA:33069, occasional)
- GABRD (gamma-aminobutyric acid type A receptor subunit delta): Genetic epilepsy with febrile seizure plus (ORPHA:36387, occasional)
- GABRG2 (gamma-aminobutyric acid type A receptor subunit gamma2): Dravet syndrome (ORPHA:33069, occasional); Genetic epilepsy with febrile seizure plus (ORPHA:36387, occasional)
- GDAP1 (ganglioside induced differentiation associated protein 1): Charcot-Marie-Tooth disease type 4A (ORPHA:99948, very frequent)
- GNB5 (G protein subunit beta 5): language delay and attention deficit-hyperactivity disorder/cognitive impairment with or without cardiac arrhythmia (OMIM:617182, 1/9); GNB5-related intellectual disability-cardiac arrhythmia syndrome (ORPHA:542306, occasional)
- GNE (glucosamine (UDP-N-acetyl)-2-epimerase/N-acetylmannosamine kinase): sialuria (OMIM:269921, 1/3)
- HCN1 (hyperpolarization activated cyclic nucleotide gated potassium channel 1): Genetic epilepsy with febrile seizure plus (ORPHA:36387, occasional)
- HERC2 (HECT and RLD domain containing E3 ubiquitin protein ligase 2): Prader-Willi syndrome (OMIM:176270, occasional)
- HTT (huntingtin): Huntington disease (ORPHA:399, frequent)
- KBTBD13 (kelch repeat and BTB domain containing 13): Childhood-onset nemaline myopathy (ORPHA:171439)
- KLHL41 (kelch like family member 41): Childhood-onset nemaline myopathy (ORPHA:171439)
- MAGEL2 (MAGE family member L2): Prader-Willi syndrome (OMIM:176270, occasional)
- MEG3 (maternally expressed 3): Temple syndrome due to paternal 14q32.2 hypomethylation (ORPHA:254531, occasional); Temple syndrome due to maternal uniparental disomy of chromosome 14 (ORPHA:96184, occasional); Temple syndrome due to paternal 14q32.2 microdeletion (ORPHA:254525, occasional)
- MFN2 (mitofusin 2): Autosomal dominant Charcot-Marie-Tooth disease type 2A2 (ORPHA:99947, frequent)
- MKRN3 (makorin ring finger protein 3): Prader-Willi syndrome (OMIM:176270, occasional)
- MKRN3-AS1 (MKRN3 antisense RNA 1): Prader-Willi syndrome (OMIM:176270, occasional)
- MMACHC (metabolism of cobalamin associated C): Methylmalonic acidemia with homocystinuria, type cblC (ORPHA:79282, occasional)
- MTRFR (mitochondrial translation release factor in rescue): Autosomal recessive spastic paraplegia type 55 (ORPHA:320375, frequent)
- MYPN (myopalladin): Childhood-onset nemaline myopathy (ORPHA:171439)
- NEB (nebulin): Childhood-onset nemaline myopathy (ORPHA:171439)
- NPAP1 (nuclear pore associated protein 1): Prader-Willi syndrome (OMIM:176270, occasional)
- NTN1 (netrin 1): Familial congenital mirror movements (ORPHA:238722, frequent)
- PCDH19 (protocadherin 19): Dravet syndrome (ORPHA:33069, occasional)
- PDHX (pyruvate dehydrogenase complex component X): pyruvate dehydrogenase E3-binding protein deficiency (OMIM:245349)
- PIEZO2 (piezo type mechanosensitive ion channel component 2): arthrogryposis, distal, with impaired proprioception and touch (OMIM:617146)
- PPP2R2B (protein phosphatase 2 regulatory subunit Bbeta): Spinocerebellar ataxia type 12 (ORPHA:98762, occasional)
- PRNP (prion protein (Kanno blood group)): Huntington disease-like 1 (ORPHA:157941, occasional)
- PRRT2 (proline rich transmembrane protein 2): Genetic epilepsy with febrile seizure plus (ORPHA:36387, occasional)
- PWAR1 (Prader Willi/Angelman region RNA 1): Prader-Willi syndrome (OMIM:176270, occasional)
- PWRN1 (Prader-Willi region non-protein coding RNA 1): Prader-Willi syndrome (OMIM:176270, occasional)
- RAD51 (RAD51 recombinase): Familial congenital mirror movements (ORPHA:238722, frequent)
- RAI1 (retinoic acid induced 1): 17p11.2 microduplication syndrome (ORPHA:1713, frequent)
- RDH11 (retinol dehydrogenase 11): Retinitis pigmentosa-juvenile cataract-short stature-intellectual disability syndrome (ORPHA:436245, frequent)
- RNU12 (RNA, U12 small nuclear): Congenital cerebellar ataxia due to RNU12 mutation (ORPHA:512260, frequent)
- RTL1 (retrotransposon Gag like 1): Temple syndrome due to paternal 14q32.2 hypomethylation (ORPHA:254531, occasional); Temple syndrome due to maternal uniparental disomy of chromosome 14 (ORPHA:96184, occasional); Temple syndrome due to paternal 14q32.2 microdeletion (ORPHA:254525, occasional)
- SBF2 (SET binding factor 2): Charcot-Marie-Tooth disease type 4B2 (ORPHA:99956, very frequent)
- SCN1A (sodium voltage-gated channel alpha subunit 1): Dravet syndrome (ORPHA:33069, occasional); Genetic epilepsy with febrile seizure plus (ORPHA:36387, occasional)
- SCN1B (sodium voltage-gated channel beta subunit 1): Dravet syndrome (ORPHA:33069, occasional); Genetic epilepsy with febrile seizure plus (ORPHA:36387, occasional)
- SCN2A (sodium voltage-gated channel alpha subunit 2): Dravet syndrome (ORPHA:33069, occasional); Genetic epilepsy with febrile seizure plus (ORPHA:36387, occasional)
- SCN9A (sodium voltage-gated channel alpha subunit 9): Dravet syndrome (ORPHA:33069, occasional); Genetic epilepsy with febrile seizure plus (ORPHA:36387, occasional)
- SLC2A3 (solute carrier family 2 member 3): Huntington disease (ORPHA:399, frequent)
- SLC30A10 (solute carrier family 30 member 10): Cirrhosis-dystonia-polycythemia-hypermanganesemia syndrome (ORPHA:309854, occasional); cirrhosis - dystonia - polycythemia - hypermanganesemia syndrome (OMIM:613280)
- SLC32A1 (solute carrier family 32 member 1): Genetic epilepsy with febrile seizure plus (ORPHA:36387, occasional)
- SLC9A6 (solute carrier family 9 member A6): X-linked female-restricted neurodegenerative disorder with Parkinsonism and cognitive impairment (OMIM:301142, 1/1)
- SNHG14 (small nucleolar RNA host gene 14): Prader-Willi syndrome (OMIM:176270, occasional)
- SNORD115-1 (small nucleolar RNA, C/D box 115-1): Prader-Willi syndrome (OMIM:176270, occasional)
- SNORD116-1 (small nucleolar RNA, C/D box 116-1): Prader-Willi syndrome (OMIM:176270, occasional)
- STX1B (syntaxin 1B): Genetic epilepsy with febrile seizure plus (ORPHA:36387, occasional)
- THG1L (tRNA-histidine guanylyltransferase 1 like): spinocerebellar ataxia, autosomal recessive 28 (OMIM:618800)
- TPM2 (tropomyosin 2): Childhood-onset nemaline myopathy (ORPHA:171439)
- TPM3 (tropomyosin 3): Childhood-onset nemaline myopathy (ORPHA:171439)
- VCP (valosin containing protein): Autosomal dominant Charcot-Marie-Tooth disease type 2Y (ORPHA:435387, frequent)
- ZEB2 (zinc finger E-box binding homeobox 2): Mowat-Wilson syndrome due to monosomy 2q22 (ORPHA:261537, frequent); Mowat-Wilson syndrome due to a ZEB2 point mutation (ORPHA:261552, frequent)
